# HOXA3 (homeobox A3)

Organism: Homo sapiens
Source: ChIP-Atlas target genes
Method: ChIP-seq peaks within 1 kb of the transcription start site, averaged over public experiments; at most 1,000 genes are listed

Genes ranked by mean peak score (1000):
NPAS4, DHX36, AP2B1, NOC4L, DDX51, UBA52, PRPF38A, ORC1, TBL3, CWC25, XKR7, CCDC86, IQSEC3, CAMLG, STK38L, TOR1A, RRM1, APTX, POT1, PDE4A, HINT3, KAT7, RNF166, CTU2, NBEAL1,
MRM3, GLOD4, SPTY2D1, NUP153, HOMER1, PRMT9, ENOSF1, MVK, TVP23B, BRAF, LEMD2, METTL25B, ISG20L2, RANBP2, S100A13, CHTOP, ZNF593, C1orf232, MTURN, FANCD2, GALNT11, CSTF1, AURKA, BLOC1S5, TRIAP1,
SF3A1, CCDC157, ZNF547, TRAPPC2B, SSU72, ZSWIM7, TTC19, RALGAPA1, ESYT2, METTL3, AIG1, RBM18, MRRF, COPS8, MAGOHB, KIF15, KIAA1143, SHLD1, MORN4, VPS37B, ZNF721, PIGG, PEF1, DDX19A, MRPL55,
ILRUN, CDK11B, C9orf72, USP36, NARS1, STX4, CCDC174, RTF2, TMEM91, B9D2, SSNA1, ANAPC2, ZBTB21, JOSD1, ELL2, OGDH, PPIG, HIRIP3, SZRD1, RNF139, ING4, XRCC6, DESI1, HAUS5, ZNF268,
MAP3K13, SCYL3, INSM2, MORF4L1, PRKCSH, ODAD3, UBR4, RCE1, DDX18, PTBP1, COX18, PRR14, ZNF548, OXSR1, IDH3B, SLC30A9, ELOVL5, ZZEF1, CYB5D2, CDC5L, TM9SF4, RBKS, BABAM2, TRMT61B, RPA2,
JOSD2, CATSPERG, MFF, MAGOH, COQ7, ATP9B, HECA, SRRD, HPS4, ANAPC10, ABCE1, MMADHC, TMUB2, RPS27, COX8A, H2BC15, H2AC15, HES4, ZBTB40, RIF1, CRADD, TSSC4, WHR1, DXO, UQCC4,
PSTK, YTHDC1, WFDC3, DNTTIP1, ATF1, SEC23B, CCDC59, ST7L, CAPZA1, RLF, NAF1, VPS16, PCED1A, AFTPH, ZBTB11, TTLL11, ADGRG3, VPS35L, YTHDC2, GHITM, TRMT10C, RANBP6, SLC25A3, PCNX4, FAM177A1,
MAP3K2, TXNDC15, OPA3, TRMO, CCNT1, AP1G1, RPL12, LRSAM1, MCMBP, GTF2H3, EIF2B1, KAT8, TSSK6, NDUFA13, LDAH, CDK11A, RFC1, IPPK, CSNK1G2, POLR1H, CCNL1, THUMPD1, PDE7A, C1orf174, LRRC59,
SF3B5, HACD2, PRRC2C, THAP4, ATG4B, RPL21, GZF1, PAK1, HTR5A, SCLT1, GUK1, C4orf33, SEPTIN7, PARP2, XPO6, NUP214, JARID2, NECAP1, GTF3C3, KIFC1, SKIC2, RPF2, NELFE, RFX1, TBCCD1,
PRORP, PPP2R3C, DNAJB11, IWS1, ZBED8L, TPT1, NUDT18, ZNF764, SIK1B, SIK1, NOLC1, FEM1A, PPIL4, GTF3C6, E4F1, AP5S1, USP31, CSDE1, TFCP2, TPGS1, BIRC2, IMP4, VMA22, FAM149B1, ECD,
ZC3H6, PSMB5, RAD23A, PRPF38B, PSMD8, RAB37, ZNF426, NUP133, KDM3A, CYCS, CCDC124, PSMF1, TRIP4, MRPL21, IGHMBP2, SAR1B, ZNF747, PREPL, CAMKMT, SDF4, B3GALT6, TMEM259, SSR4, IDH3G, SELENOK,
BDP1, ZGRF1, LARP7, NOP58, MIGA1, STX16, WARS2, IMMP1L, ELP4, RPL9, LIAS, SRSF5, RBM42, HAT1, DRC8, COX7A2, BNIP1, RPL24, NUP35, NOP9, DHRS1, ATP5MC1, TUBGCP6, SPRYD4, NCOA5,
ZNF507, CCNH, PELP1, CLK1, NHLRC1, SNRPD1, ECH1, AARS2, SNRPB2, N4BP1, TBP, PSMB1, ZDHHC7, KPNA5, SLC39A9, ERH, NUS1, CDK5RAP2, MZF1, TOR1AIP1, DYNC2I2, TMEM230, ARG2, ACTR5, ZNRD2,
SLMAP, TUFM, SH2B1, MTF2, ZC3H11A, WDR33, SLC68A1, TMEM101, POMZP3, MRPS10, RBM12, CPNE1, RBM25, PPP1R15B, HOOK2, THOC1, PEX12, BAX, LRRC37A3, INO80B, ATP6V0A1, SLC35F5, DUS3L, DNTTIP2, NDUFB5,
MRPL47, NDUFS2, TOMM6, LONP1, CATSPERD, ARMC5, DHDDS, SNU13, SCFD1, RNF40, CFAP119, ZNG1B, TBC1D17, AKT1S1, WDR53, FBXO45, ZNF76, EIF4A1, USE1, ANGEL2, AHCYL1, LSG1, ATG16L1, ATAD3B, ZNF23,
ZNF501, MRPL44, KNL1, NSFL1C, RACGAP1, GART, NDUFS5, RPRD1A, UBE2J2, TVP23C, RPL23, TEAD1, ZNG1A, CHGB, LYRM1, DCUN1D3, N4BP2L2, MBD4, IFT122, NME1-NME2, NME1, WDR7, TRMT44, SNRPC, ACOX3,
TTI1, RPRD1B, ARIH1, CMTR1, RPS7, OXA1L, PPP2CA, ENSA, CUEDC2, NDUFA10, THAP6, MCM10, CCDC150, ADK, ESCO1, CACYBP, RPS6KB2, GTPBP10, SMG5, CTNNB1, CDK5RAP1, STX18, HTATSF1, C5orf15, FBXO38,
RRP1B, HSF2BP, EXD2, PTPN4, NEK1, NCAPH2, LMF2, OTUD6B, STRAP, CELF1, ZNF2, DDX42, CCDC47, ARPP19, THAP9, SEC31A, SF3B6, FAM228B, C1D, MRPL20, AASDH, ERLIN2, NDC80, METTL4, LUC7L3,
ZNF274, HPS5, GTF2H1, EMD, PPP2R3B, C2CD5, NDUFS7, PURB, SECISBP2, YTHDF3, MAP2K1, GLRA1, SETD3, LRRC57, HAUS2, CCNK, RBSN, VCPKMT, PAGR1, RMDN3, TRAK2, STRADB, GOLPH3, TRIM52, ZNF337,
PGBD4, FBXL19, EMC7, DHX40, DCP1A, SLX4IP, MRPL2, KLC4, DYNLT2, RNMT, MIMS1, ERMARD, FRA10AC1, NRF1, NAA60, PPP1R21, IMPDH2, ERCC5, ZNF26, RABGGTA, DUS2, DDX28, TMEM131, FDXACB1, CFAP68,
TAB2, DCTN4, ABT1, DDX1, SRCAP, NR3C1, LOC730183, KMT2E, COMMD1, CCT4, PSKH1, PHF20, R3HDM2, ATXN1L, INTS12, GSTCD, RPL27, MRPL58, NDUFAF5, ESF1, SLC17A5, SARAF, MIA2, NDUFB6, MRPL4,
BCAS2, MAP1LC3B, FBXO31, MDC1, SETD4, CNNM2, ZFX, NGDN, GARS1, TBC1D15, TTC1, DUS1L, RPS11, CENPW, USPL1, HMGB1, DIABLO, TTC17, RPL31, PIGU, OSBPL11, MMUT, CENPQ, TSPAN31, SRSF11,
LRRC40, SCAF8, OXNAD1, DPH3, CPLX2, RAF1, COQ9, CIAPIN1, FARSA, KPTN, STRIP1, SNX5, MGME1, NDUFV1, ZNF300, DLD, PINX1, ANKRD13C, RAB22A, SPG11, RAB5A, EFHB, EAPP, CCAR2, ZNF614,
ZNF165, NAT10, CLASP2, NKIRAS2, DNAJC7, STARD3NL, TIMM10B, ARFIP2, PABPN1, PEX3, ADAT2, CIPC, NFX1, ZNF484, IPO11, SPAG4, CTCF, TDRD7, RPL13A, ADPRS, MFN2, OST4, ACAD9, L1CAM, DPAGT1,
CCDC186, TSLIG2, USF1, CKS2, UFC1, PRPF6, ACTR3, LRRC8A, KYAT1, WSB1, TIGD1, PPWD1, MTHFSD, EIF4E2, CENPK, RAB11B, FAU, ZNF606, PGS1, MKS1, CREM, VTA1, NMBR, YWHAE, ARF4,
RPS28, NDUFA7, NUF2, FASTKD1, THAP1, CDIP1, LRP2BP, ANKRD37, MANF, ANAPC11, ALYREF, UQCRQ, POLR3D, GDF9, MRPS18C, HELQ, ZNG1E, ZNG1C, CHFR, IFT172, NDUFA12, CYSTM1, EXOSC9, RALGAPB, CHCHD5,
SMPD4, MZT2B, MRPL52, AKAP9, AAR2, SPTLC1, TRMT5, SLC38A6, NDUFAB1, SLC71A2, CPEB4, SRSF3, UBAP2L, LTAP1, XRN2, MRPL3, NUMA1, LRTOMT, CPPED1, PTRHD1, CENPO, UBE4A, PRPF8, ZCCHC9, WDR75,
COPS7B, KCTD5, RHOT2, RAB5IF, FCF1, AREL1, MRPL53, ZNF384, TPD52L2, ZDHHC3, EXOSC7, VPS33A, CELSR3, GOSR1, ADPGK, MED23, TMEM208, FBXL9P, EIF1B, ANKRD17, MDP1, LSM5, H4C12, HEXIM2, PRSS27,
ELOB, RFC3, PLEKHM3, NOL7, OPA1, MTIF2, LTV1, SMC3, BBS1, ATAD3A, CEBPZ, TBC1D22A, RNPS1, WRAP53, TP53, RFC2, ATRN, UBE2V2, TMEM242, TMEM237, SUMO1, NELFA, PFAS, HERPUD1, RPS13,
SF3A3, TMEM198, CHPF, UTP4, DERPC, CHTF8, STAU1, SRPRA, DDX27, SIRT2, NFKBIB, ALKBH3, PGAP2, IPO4, FBXO34, SUPT5H, MAPK8IP3, TFIP11, WTAP, SOD2, CCDC88A, DDX46, SLC71A3P, USP7, POLR2C,
ZSCAN9, RARA, DNAJC11, POLR1F, LCLAT1, PSMB2, RRP1, FOXJ3, MATCAP1, ZFPL1, MRPS35, CDCA5, EFTUD2, DNAAF19, LMLN, DRC9, WDR36, TATDN3, NSL1, WDR74, TRA2B, PCNP, PMPCA, ENTR1, COQ5,
CFAP20, BCL2L13, COMMD2, UBAP1, THADA, SEC23A, MRFAP1, ZNG1F, VMA12, POLDIP2, NSMCE3, NRBF2, CEP350, CCDC71, MED25, CAAP1, TTC16, PTRH1, SNX13, RCAN1, ETF1, EIF1, ADAT1, CSNK2A1, CNOT1,
EIF3E, CCDC107, DHX15, LAMTOR5, DRG2, ABHD12, FAM131A, MBIP, SRRM1, SNAP25, RPP14, HTD2, NTSR2, SASS6, ZNF264, TP53BP1, ADNP, FAM227B, DTWD1, TAPT1, SPHK2, GAN, NUFIP1, GPALPP1, SNRPB,
CLTC, TMEM128, NCBP2AS2, NCBP2, ARFGEF2, PET117, KAT14, TFPT, PRPF31, DUSP3, ZNF410, PRPF4, NUP42, CDC26, TSEN15, ATF6, TYW2, TPM4, EEF1AKMT4-ECE2, EEF1AKMT4, ALG3, SNF8, RRP15, MDN1, STAT3,
MANBAL, LOXL3, DOK1, NDUFS3, KBTBD4, MED9, TACO1, ZNF394, YIPF6, TRUB1, HNRNPA3, COMMD9, ZNF524, NUDT3, FIZ1, ATP1B3, MTG1, UBE2H, ZNF891, ZNF10, BMS1, SLC25A21, TMEM203, TAF11, NDOR1,
CDC14B, IFT38, LEMD3, FBXL18, WASHC5, NSMCE2, NOL10, CCP110, TMEM217, TBC1D22B, OVCA2, KNOP1, KDM1A, CDADC1, SAP30BP, RECQL5, SLC25A44, BTF3, EXOSC6, UTP15, NOP53, ANKRA2, TBC1D13, RPS8, CMSS1,
PPP4R3B, SEC62, SFPQ, RANBP3, GAR1, DARS2, CENPL, FASTKD4, HNRNPUL1, SSBP1, PARL, MRFAP1L1, RPL18, IBA57, BIRC6, PTEN, PCIF1, KLLN, ABHD16A, MED20, BYSL, SECISBP2L, GID8, DIDO1, UCHL5,
RO60, FBXW2, SMIM26, PSME3, METTL9, SF3B4, GOT2, SURF6, ASPSCR1, GPR137, C19orf53, KHDC4, TNRC6A, MZT2A, MED27, ALKBH2, MVB12A, CWC22, UQCRB, SLC25A51, SEC14L1, PPP4R3A, ZC3H4, SOCS5, EPHA10,
SEC13, MRPS23, AP3S2, RNF44, ZNF562, OXSM, NR1H2, NGLY1, TM9SF1, SHOC2, SCRT2, ROMO1, NFS1, BBIP1, RRN3, EDC3, PIK3R4, INTS8, HDAC4, EXOSC2, UBXN4, WDHD1, SOCS4, SLC9B1, EIF3H,
PPP4C, KICS2, MIOS, BRCA1, ARF1, PFDN2, NIT1, BCKDK, ZBTB17, BORCS7, WDR48, TOMM22, TINF2, SOS1, SCN11A, RBBP6, MFAP3, HIPK1, FAM114A2, USP6NL, GTF3C2, CRK, NSRP1, GOPC, PCBP1
